Curated Gene Ontology annotations of one organism
Evidence codes: ISS sequence or structural similarity

ATP hydrolysis activity (molecular function, GO:0016887)
- P53491 (Actin): enables, ISS

Organism: Acetabularia peniculus
